Relations of Homo sapiens CROCC2 in curated interaction databases, through Pathway Commons

CROCC2 interacts with H1-2 (IntAct) [PMID 30021884].